# commissural neuron axon guidance

Organism: Danio rerio
Source: ZFIN single-gene phenotypes, by affected structure or process
Aspect: biological process

The process in which the migration of an axon growth cone of a commissural neuron is directed to its target in the brain in response to a combination of attractive and repulsive cues.

Genes whose perturbation gives this phenotype (10):
- cdh2 (cadherin 2, type 1, N-cadherin (neuronal)): (disrupted) cdh2<fr7/fr7> ZDB-PUB-020716-24
- dcc (DCC netrin 1 receptor): (process quality) WT + MO1-dcc ZDB-PUB-161215-16
- fbxo5 (F-box protein 5): (disrupted) fbxo5<x1/x1> ZDB-PUB-130514-1
- fezf2 (FEZ family zinc finger 2): (disrupted) WT + MO2-fezf2 ZDB-PUB-110511-17; (disrupted) fezf2<m808/m808> ZDB-PUB-110511-17
- fzd3a (frizzled class receptor 3a): (process quality) fzd3a<rw689/rw689> ZDB-PUB-161215-16
- robo3 (roundabout, axon guidance receptor, homolog 3 (Drosophila)): (disrupted) robo3<tx209/tx209>; j1229aGt ZDB-PUB-090616-24; (disrupted) robo3<tw204/tw204> ZDB-PUB-090616-24; (disrupted) robo3<tx209/tx209> ZDB-PUB-090616-24; 1 more
- scrib (scribble planar cell polarity protein): (process quality) scrib<rw468/rw468> ZDB-PUB-161215-16
- smo (smoothened, frizzled class receptor): (process quality) smo<b641/b641> (AB) ZDB-PUB-010927-3
- spg11 (SPG11 vesicle trafficking associated, spatacsin): (disrupted) WT + MO1-spg11 ZDB-PUB-100420-31
- vangl2 (VANGL planar cell polarity protein 2): (process quality) vangl2<m209/m209> ZDB-PUB-161215-16

Identifier: GO:0071679
Synonyms: commissural neuron axon pathfinding
Parent terms: is a axon guidance
